# Ductal bile plugs

Organism: Homo sapiens
Source: Human Phenotype Ontology gene annotations

Bile thrombi that form an obstruction (plug) in a dilated bile duct.

Genes with this phenotype in their diseases (2):
- CYP7B1 (cytochrome P450 family 7 subfamily B member 1): congenital bile acid synthesis defect 3 (OMIM:613812, 1/1)
- DCDC2 (doublecortin domain containing 2): isolated neonatal sclerosing cholangitis (OMIM:617394, 4/7)

Identifier: HP:0034294
Parent terms: is a Abnormal biliary tract morphology
